prostaglandin F synthase activity
Bos taurus, Gene Ontology annotations

Catalysis of the reaction: NADP+ + prostaglandin F2alpha = H+ + NADPH + prostaglandin D2.

Identifier: GO:0047017
Parent terms: is a oxidoreductase activity, acting on the CH-OH group of donors, NAD or NADP as acceptor
Aspect: molecular function
Evidence codes: EXP inferred from experiment; IBA biological aspect of ancestor; IEA electronic annotation; ISS sequence or structural similarity

Genes annotated directly (2):
- PRXL2B (peroxiredoxin like 2B): enables, IBA; IEA; ISS PMID:18006499
- AKR1C3: enables, EXP PMID:1339268; IEA
